Organism: Homo sapiens
Source: miEAA, NPInter mature

microRNAs (22):
hsa-miR-138-2-3p, hsa-miR-1825, hsa-miR-203a-3p, hsa-miR-218-1-3p, hsa-miR-219a-2-3p, hsa-miR-26b-3p, hsa-miR-3145-3p, hsa-miR-32-3p, hsa-miR-367-3p, hsa-miR-374a-3p, hsa-miR-374b-3p, hsa-miR-4264, hsa-miR-4282, hsa-miR-4302, hsa-miR-432-3p, hsa-miR-510-5p, hsa-miR-512-3p, hsa-miR-556-3p, hsa-miR-590-3p, hsa-miR-591, hsa-miR-633, hsa-miR-921

microRNA set: TECRL
